# ATP transport

Organism: Schizosaccharomyces pombe
Source: Gene Ontology annotations
Aspect: biological process
Evidence codes: IEA electronic annotation

The directed movement of ATP, adenosine triphosphate, into, out of or within a cell, or between cells, by means of some agent such as a transporter or pore.

Genes annotated directly (1):
- SPOM_SPBC12D12.05C (calcium-binding subfamily carrier protein): involved in, IEA

Further genes annotated to more specific terms (1):
anc1

Identifier: GO:0015867
Parent terms: is a purine ribonucleotide transport; is a adenine nucleotide transport
Child terms with annotated genes: mitochondrial ATP transmembrane transport (2)
